Organism: Homo sapiens
Source: Enrichr library PFOCR Pathways 2023
Set type: genes read from a pathway figure of a published paper
Resource: https://pfocr.wikipathways.org/

Genes (9):
ADAM10 CD4 CD63 CD81 CD9 CXCR4 LIMK1 SAMHD1 TSPAN7

Gene set: PMC6088189 F1
Study: PMC6088189
